HPO Gene-Disease Associations
Organism: Homo sapiens
Source: Harmonizome
Phenotype-causing gene mutations of human phenotypes from disease knowledgebases

## long phalanx of finger
Increased length of multiple or a single phalanx of finger. (Human Phenotype Ontology, HP_0006155)
Genes: FLNA, KIF22

## abnormality of the pubic hair
Abnormality of the growth of the pubic hair. Pubic hair is part of the secondary sexual hair, which normally ensues during puberty. (Human Phenotype Ontology, HP_0100133)
Genes: ANOS1, AR, GJB6, TP63

## hypoplastic cervical vertebrae
Genes: FLNB, SLC26A2, SOX9

## valgus hand deformity
Genes: GDF5

## spinal cord posterior columns myelin loss
Genes: PRPS1

## facial grimacing
Genes: CREBBP, PANK2, PNKD

## numerous congenital melanocytic nevi
Genes: NRAS

## absence of cd8+ t cells
Genes: CD8A

## retinal malformation
Genes: POMT1

## atypical nevi in non-sun exposed areas
Genes: PTEN

## increased intraocular pressure
Genes: CYP1B1, HMX1, LTBP2, PXDN

## chronic gastritis
A stomach disease that is an inflammation of the lining of the stomach. (Human Disease Ontology, DOID_4029)
Genes: AIRE, CDH1, KRAS

## chronic lung disease
According to the definitions of the American and British Thoracic Societies, including pulmonary functional tests, X-rays, and CT scans for items such as fibrosis, bronchiectasis, bullae, emphysema, nodular or lymphomatous abnormalities. (Human Phenotype Ontology, HP_0006528)
Genes: BLM, CFTR, LRBA, PEPD, SERPINH1

## aplasia/hypoplasia of the triceps
Absence or underdevelopment of the triceps muscle. (Human Phenotype Ontology, HP_0009784)
Genes: LMX1B

## facial paralysis
Genes: CLCN7, TCIRG1, TNFSF11

## bracket epiphyses of the phalanges of the hand
Bracket epiphysis refers to an abnormality in which the epiphysis surrounds a phalangeal bone, having a bracket-like form and reaching from the proximal side of a phalanx to the distal side. (Human Phenotype Ontology, HP_0010229)
Genes: BMP2, BMPR1B, GDF5

## pancreatic islet cell adenoma
The presence of an adenoma of the pancreas with origin in a pancreatic B cell. (Human Phenotype Ontology, HP_0008261)
Genes: ITS, MEN1

## follicular hyperplasia
Lymphadenopathy (enlargement of lymph nodes) owing to hyperplasia of follicular (germinal) centers. (Human Phenotype Ontology, HP_0002729)
Genes: CASP10, FAS, FASLG, NRAS

## femoral bowing present at birth, straightening with time
Congenital onset bending or abnormal curvature of the femur that normalizes with age. (Human Phenotype Ontology, HP_0005005)
Genes: COL1A1, COL1A2

## hemolytic-uremic syndrome
Xref MGI. (Human Disease Ontology, DOID_12554)
Genes: ADAMTS13, DGKE, MMACHC

## flaring of lower rib cage
Genes: RMRP

## abnormality of the spinal meninges
Any abnormality of the spinal meninges, the system of membranes (dura mater, the arachnoid mater, and the pia mater) which envelops the spinal cord. (Human Phenotype Ontology, HP_0010303)
Genes: FBN1, SMAD3, TGFB2

## progressive pulmonary function impairment
Genes: SLC34A2

## spinal stenosis with reduced interpedicular distance
An abnormal narrowing of the spinal canal related to a reduction in the interpedicular distance (i.e., the distance measured between the pedicles on frontal [coronal] imaging). (Human Phenotype Ontology, HP_0005733)
Genes: FGFR3

## duplication of renal pelvis
A duplication of the renal pelvis. (Human Phenotype Ontology, HP_0005580)
Genes: GPC3

## pulmonary valve defects
Genes: KIF7

## thin glomerular basement membrane
Reduction in thickness of the basal lamina of the glomerulus of the kidney. (Human Phenotype Ontology, HP_0012577)
Genes: ARHGDIA, COL4A3

## renal potassium wasting
High urine potassium in the presence of hypokalemia. (Human Phenotype Ontology, HP_0000128)
Genes: CLCNKB, KCNJ1, KCNJ10, SLC12A1, SLC12A3

## broad distal phalanx of the hallux
An increase in width of the distal phalanx of the big toe. (Human Phenotype Ontology, HP_0010077)
Genes: HOXD13

## ige deficiency
An abnormally decreased level of immunoglobulin IgE in blood. (Human Phenotype Ontology, HP_0005479)
Genes: CD40, CD40LG

